# Nelf-A (Negative elongation factor A)

Organism: Drosophila melanogaster
Source: ChIP-Atlas target genes
Method: ChIP-seq peaks within 1 kb of the transcription start site, averaged over public experiments; at most 1,000 genes are listed

Genes ranked by mean peak score (1000):
Hsp70Ba, CG13917, shot, cpo, GstE12, noc, Pde8, IP3K1, Toll-7, yuri, FER, fz, Hsp70Ab, Hsp70Aa, Jupiter, ftz-f1, Ntan1, lbe, CG11629, Dscam1, CG9932, smp-30, jvl, fng, CG4267,
Mob2, CG12290, ps, sgll, CG2993, ORY, Msp300, fz2, apt, opa, Mrp4, Ten-a, caps, pdm2, pnt, tou, CG13252, bnl, tai, nub, Hsp70Bb, Traf4, Reg-5, scyl, pum,
tsh, Sfp26Ad, Gpdh1, Dr, Hr3, CG46321, emc, Glut4EF, Rgl, Trf2, nkd, Psc, alpha-Est10, CG14253, Pino, sick, bun, Rac2, bbg, aralar1, RhoL, robo2, CG3358, for, inv,
ush, CG6006, Nt5b, Gadd45, dve, CG11883, Spn42Da, unc-5, zormin, 18w, ec, Best1, CG31522, PRL-1, CG46309, CG31038, ttk, trbl, CG42663, Oatp74D, CG6333, Myc, Plp, mub, Exn,
aus, Mettl3, KrT95D, lola, PH4alphaEFB, emp, GLS, kay, sr, Su(z)2, Or71a, CG3829, elB, kek1, Shrm, E23, rho, dsx, salr, osa, MP1, milt, caup, Ppcs, pdm3,
wnd, edl, Glyp, ptc, Nost, bab2, CG1090, spz, Spn27A, CG34310, CG3164, KP78b, KP78a, CG4259, AdamTS-A, M7BP, CG5455, RpL7-like, JhI-21, CG34164, shn, CG6287, hth, pnr, glob1,
E5, Ppa, sima, CG31729, CG1146, CG30089, Indy, chrb, tara, pyd, blot, Cad96Ca, CG13654, tei, Naprt, brk, Moe, Tet, Sema5c, EcR, sqz, mtTFB1, Ccdc56, CG11658, CG6424,
CG46315, Myo31DF, CG6094, CG5151, RhoGAP18B, Ser, Cad86C, sd, spri, SoxN, Nadk1a, Svil, knrl, Ptp99A, gro, unc-4, en, jim, Fatp3, Hsp110, wit, ap, zfh1, CG31710, mtgo,
raw, IntS6, Rtel1, Tollo, Ptx1, mor, Hel89B, CG1354, Sam-S, Socs36E, CG17681, oc, Hers, gem, CG46319, Gdh, CG13506, CG46385, Ugt302C1, CG32301, esg, Hr39, CG31626, cnc, drl,
ex, omd, flfl, CG17834, Hnf4, Ets21C, NFAT, Eip78C, dome, Ubqn, step, Or88a, CG12402, pxb, disco, sgl, Sf3a1, Irc, gudu, CG5149, sbb, mtd, shep, tx, CG34136,
dally, CG31145, dl, Gale, CG42788, mura, RnpS1, Gdap2, Rtnl1, ogre, CG10433, Tpst, CG46311, Dif, mfas, H15, Fuca, CG11714, Abd-B, Inx2, Elp6, Dic1, Galphao, CG12895, CG5953,
Fmr1, wdb, pins, cher, Pcif1, Pdp1, peb, Scr, cv-2, Pka-R2, CG12128, btd, His4:CG33909, His4:CG33905, His4:CG33903, His4:CG33901, His4:CG33889, His4:CG33887, His4:CG33885, His4:CG33883, His4:CG31611, eIF1A, Vps39, rdx, Atpalpha,
mam, bark, CG2641, Rubicon, Pdk1, how, Trx2, Ip6k, His3:CG33866, His3:CG33863, His3:CG33860, His3:CG33857, His3:CG33854, His3:CG33851, His3:CG33848, His3:CG33845, His3:CG33842, His3:CG33839, His3:CG33836, His3:CG33833, His3:CG33815, His3:CG33812, His3:CG33809, His3:CG33806, His3:CG33803,
His3:CG31613, glec, Tsp42Ef, Cyt-b5-r, CG17928, Lac, jar, mthl5, trh, GEFmeso, CG42697, dpp, CG4733, rhea, ctrip, Gpo1, GstS1, Dad, Unc-115a, Pde11, skd, grn, tapas, CG33453, CG12768,
Pgk, Bacc, rgn, mlt, lbm, mirr, CG8034, htk, a, Pkn, rpr, msi, CG9171, E(spl)m3-HLH, Mkp3, CG32115, side-V, Snp, CG13501, srp, Ssdp, CG7985, Cka, Vti1b, Vha100-2,
Thor, CG5707, Liprin-gamma, SPoCk, Tm1, moody, MFS10, sra, Bin1, mab-21, dnr1, Phs, wrd, bchs, Meltrin, CG17544, tkv, CG10660, wech, Cdc14, Tsp42Ea, CG30159, SNF4Agamma, nclb, CG30016,
CG30015, mrj, Gbs-70E, His3:CG33830, His3:CG33827, His3:CG33824, His3:CG33821, His3:CG33818, Vps33B, Fur1, aop, wun, sm, cora, corto, InR, CAP, Eip75B, Mmp2, E2f1, dlg1, CenG1A, Ncc69, trol, Fili,
tacc, ImpL2, CG46460, mbl, Ziz, CG14502, mid, Prosap, Eip74EF, Galt, smash, Sfxn1-3, ems, Ac76E, CG2747, egr, pes, Fkbp14, miple2, Pax, CrebA, nemy, sty, CG13085, Alp12,
CG42524, Dsp1, CG9921, boi, Btk, CG13907, trx, Gli, Hex-A, Pvf1, Men, Eip63E, lolal, nrv1, tna, RanBPM, Tpi, ITP, gish, Piezo, Acbp1, svp, Mct1, CG14053, Tret1-1,
nuf, larp, brat, dap, hdly, dlp, RecQ5, CG10914, bru2, Mef2, CG12730, Hsp70Bc, Diap1, jing, Trpm, Syp, Zasp52, Dgk, fray, CycE, capu, Tlk, CG17646, Mes2, Samuel,
Klp98A, CG7694, CG32264, CG30286, raskol, bi, sgg, SLC5A11, CG8419, beta-Man, udd, Cul4, Adk3, CG13124, dbr, aqz, Mbs, CG42673, sesB, jumu, Vsx2, RpL30, Wdr62, Cyp4e2, rols,
Men-b, CG6051, wg, Sarm, Tep2, TER94, L, CG11788, CG10444, CG46395, kibra, FASN1, rau, CG2991, CG8306, Eglp2, Gycalpha99B, CG7582, ast, S, CG46467, RN-tre, wb, olf413, mod(mdg4),
soti, Hsp70Bbb, Tep3, cad, Vha68-2, Cyp309a1, ena, CG32369, Rift, CG7458, CG13430, BORCS7, CG6126, CG31287, vap, CG12698, msps, CG3036, CLIP-190, Alh, Rdh1, CG6293, eIF4E1, CG31279, Fntb,
chic, ct, CG42674, mars, drk, CG6656, wgn, Sesn, CG46429, mts, heph, CG2003, PAN3, MED25, Hs6st, hts, CalpA, cv-c, pan, kst, Drsl6, Drsl1, cu, par-1, Snoo,
CG7231, p, CG8036, Pvf2, LanB2, CG34033, CG1648, CG43658, Paics, Idgf3, DJ-1alpha, heix, THADA, CG17328, Myd88, vri, cic, LysB, bol, mrt, Atet, klar, lbl, CAHbeta, mtSSB,
Vrp1, Dfd, RpL18A, MESR4, Jheh2, pico, Nup205, Dys, Lrch, Treh, sqd, Cortactin, AnxB9, Pdcd4, C1GalTA, oaf, Slh, bin3, red, CG18766, simj, grh, ASPP, Cam, Hil,
CG9945, cwo, sdt, Tak1, scrib, mdy, MFS14, GstE11, Naam, CG3788, ZnT41F, CG6163, Galphaq, CG45086, lz, c11.1, plum, mnd, by, SP1173, Rgk1, Hsp22, CG4456, CG42327, alphaTub84B,
Tailor, Ire1, Mrm2, CG13707, Gyc76C, CG42637, Fen1, Dek, chinmo, tmod, Cyp6d4, CPT2, ced-6, whd, fwd, ph-d, CG2201, orion, ro, T48, su(Hw), Polr2I, fbp, HmgD, grk,
scf, RhoGEF3, galectin, osp, Cad87A, CG31211, rib, Hdc, CG31523, CG9399, gpp, Lasp, Dab, CG43954, CG13192, Rcd2, CHKov1, Ten-m, 14-3-3zeta, firl, Scsalpha2, CG15399, mei-W68, Prx2, CG1998,
CG43051, CG43693, l(1)G0469, Prp16, Mekk1, neur, Vps16A, TrpRS, blow, Sirt1, DnaJ-H, coro, Np, CG4496, CG2765, bowl, Df31, wake, CG1640, CG10600, Tdg, Pur-alpha, CG30467, clu, Tfb1,
N, crol, Orp8, Arc2, Galphai, Vha16-1, Rala, SCaMC, toc, PpD6, Lk6, Cph, Irk1, CG46310, Sap130, Atg1, CG8468, bcd, CG4612, Brca2, Cln7, Tl, TM4SF, Idh, RapGAP1,
CG45218, Reph, nsl1, c(3)G, Acyp2, scb, foxo, Teh1, tal-AA, tal-3A, tal-2A, tal-1A, CG8441, lilli, NTPase, prage, RpS28a, Mgat2, Axn, CG33090, sax, Nop17l, Dhit, betaTub60D, wcy,
CG4949, CG9663, CG3277, Mnt, Baldspot, Hph, Der-1, Paip2, Ae2, sob, ball, LanA, His2Av, disco-r, cact, Gsc, Tsr1, CG15531, Rack1, Etf-QO, CG1907, Vha44, Hmgs, Hip14, PolD1,
CG6231, Mec2, Itpr, mld, CG5916, Mic26-27, CG4278, CG1850, CG7841, cyst, Ptp10D, crp, Gyg, PDZ-GEF, Pfrx, Acsl, REPTOR, Oat, CG6966, Sox14, LRP1, CG14757, cnn, Imp, Bcat,
CG32486, kis, Pld, Lnk, mfrn, Gp93, inc, Sema1a, CG7408, Esyt2, Cftr, Nuak, CG3764, CG3009, Golgin97, HDAC6, CG9114, Dpit47, Adf1, Obp28a, Mmp1, CG5886, CG14545, ph-p, sog,
CG9547, CG31612, l(2)34Fd, Rab14, CG14795, spin, numb, Pits, alph, Itgbn, CG42238, CG31041, CG31688, nmo, Pop4, mwh, Tep4, peo, CG12744, Spn42De, boca, Vps13, Rpe, Pvr, Strica,
hppy, Capr, pnut, Bicra, Hipk, Kdm2, imd, Dp1, CG2865, mthl14, E(bx), Fhos, CG13893, CG3961, Larp4B, NetA, gce, puf, dco, ash2, Aps, Pect, CG16972, CG30046, eyg,
Csk, MED8, CG8929, SP1029, CG31683, CG18858, CG10357, P5cr-2, CG5823, CG3376, Dlg5, CG4970, lace, CG31687, Inos, IM18, Eglp1, CG43209, CG42560, CG42559, CG10332, faf, MRP, Dgp-1, p130CAS,
Tmhs, Aprt, cib, Nrt, CG31674, pk, CG30195, CG2852, CG15097, CG15082, Cyp6a16, CG46306, CG13004, AcCoAS, CG3638, CG7326, Dora, tws, Sp7, lap, CG10055, Pp2B-14D, ATP8B, CG7785, otp,
ome, mEFTs, Dhc36C, Fer2LCH, Fer1HCH, Snx27, Pym, NUCB1, Sap-r, CG13631, dlt, alpha-Spec, Cdc37, RpS21, CG3104, olf186-M, GstD1, yellow-f, vari, DIP-epsilon, CG13982, fog, kuz, B4, Hexo2
